GO term: zonula adherens
Species: Gallus gallus
Database: Gene Ontology annotations
Description: A cell-cell adherens junction which forms a continuous belt near the apex of epithelial cells.
Identifier: GO:0005915
Synonyms: adhesion belt; belt desmosome; intermediate junction; zonula adhaerens
Parent terms: is a adherens junction; part of apical junction complex
Aspect: cellular component
Evidence codes: IBA biological aspect of ancestor; IDA direct assay; IEA electronic annotation

Genes annotated directly (5):
- VCL (vinculin): located in, IDA (part of small intestine) PMID:6799520
- ACTN1 (actinin, alpha 1): located in, IDA (part of small intestine) PMID:6799520
- KIFC2 (kinesin family member C2): located in, IEA
- PLEKHA7 (pleckstrin homology domain containing A7): is active in, IBA
- CTNNA1 (catenin alpha 1): located in, IEA
